Gene list: Mitochondrial membrane part
Species: Homo sapiens
Database: Enrichr library Jensen COMPARTMENTS
Set type: proteins located in a subcellular compartment
Resource: http://compartments.jensenlab.org/

Genes (190):
TOMM20L, NDUFB11, NDUFB3, NDUFS6, COX7A2L, ABCB10, MT-CO1, SAMM50, BNIP3, MICU1, ATP5MC2, TIMM17A, ATP5MC3, TMEM70, COX8C, MT-ND4L, TIMM50, MT-ND5, ANKZF1, NDUFA12, NDUFS8, RHOT1, SDHC, COXFA4, NDUFA13,
MT-ND1, SURF1, ATP5F1B, DMPK, GDAP1, NDUFB1, NDUFB5, NDUFAB1, ATP5MK, MT-ATP6, SDHB, NDUFB8, TIMM9, IMMP1L, COX7A2, MT-CO2, NDUFS2, NDUFA11, NDUFA6, NDUFA8, NDUFA9, ATP5F1E, NDUFAF5, MT-ND2, IMMP2L,
COQ5, COX5A, NDUFA7, NDUFS1, NDUFV1, LYN, ABCB6, NDUFA2, COA1, NDUFC2, TOMM7, COX7B2, MCUR1, UQCC3, COQ7, MT-ND3, PET100, ATP5PO, MCU, CHCHD3, WDR93, TIMM23B, NDUFS7, CPT1A, SDHD,
COX4I1, COA3, UQCR10, UQCRB, NDUA7, OPA1, NDUFB2, MICOS13, MGARP, NDUFAF1, NDUFS3, MT-ATP8, TIMM10, PISD, ATP5F1C, TOMM22, COX4I2, NDUFS4, UQCRFS1, TOMM40, NDUFB4, ATP5MF, NDUFB9, ETFDH, NDUFS5,
TOMM20, NDUFA1, UQCRQ, NDUFB6, CYC1, UQCRH, NDUFA3, FUNDC2, MCUB, GRPEL1, RHOT2, BID, TOMM40L, SYNJ2BP, MUL1, ATP5F1A, APOOL, COX6A2, UQCRC1, MT-ND4, ATP5F1EP2, COX6A1, SLC25A6, NDUFB10, TIMM23,
ATP5MG, PAM16, IMMT, AFG3L2, TOMM70, PMPCB, LRRK2, COQ2, SDHA, ATP5F1D, STAR, FIS1, ATP5MC1, TOMM5, DUSP21, ATP5MGL, COX7A1, COX18, NDUFC1, MFN2, COX7B, ATP5PB, MT-CYB, NDUFB7, SARM1,
NDUFV2, COX15, ATP5PF, NDUFA5, PINK1, TIMM22, ATP5PD, CHCHD6, OXA1L, SLC8B1, TIMM21, COXFA4L3, GRPEL2, COX6B2, TAMM41, COX5B, L2HGDH, TMEM11, SOX10, COXFA4L2, ATP5ME, TOMM6, FOXRED1, MICU2, MFF,
TIMM17B, APOO, SMDT1, COX8A, PPOX, ATP5MJ, BAK1, NNT, ARMCX3, BCS1L, NDUFA10, UQCRC2, NDUFV3, COX7C, FUNDC1
